GO term: negative regulation of ARF protein signal transduction
Species: Mus musculus
Database: Gene Ontology annotations
Description: Any process that stops, prevents, or reduces the frequency, rate or extent of ARF protein signal transduction.
Identifier: GO:0032013
Synonyms: down regulation of ARF protein signal transduction; down-regulation of ARF protein signal transduction; downregulation of ARF protein signal transduction
Parent terms: is a regulation of ARF protein signal transduction; is a negative regulation of small GTPase mediated signal transduction
Regulates: negatively regulates ARF protein signal transduction
Aspect: biological process
Evidence codes: ISO sequence orthology

Genes annotated directly (1):
- Git1 (GIT ArfGAP 1): involved in, ISO
